# heparanase complex

Organism: Homo sapiens
Source: Gene Ontology annotations
Aspect: cellular component
Evidence codes: IDA direct assay; IPI physical interaction

A protein complex which is capable of heparanase activity.

Genes annotated directly (1):
- HPSE (heparanase): part of, IPI PMID:12773484; IDA PMID:12927802

Identifier: GO:1904974
Synonyms: HEPS complex
Parent terms: is a catalytic complex
